Organism: Homo sapiens
Source: miEAA, miRWalk GO mature

microRNAs (30):
hsa-miR-1-3p hsa-miR-100-5p hsa-miR-103a-3p hsa-miR-1226-3p hsa-miR-124-3p hsa-miR-1296-5p hsa-miR-130b-3p hsa-miR-149-5p hsa-miR-155-5p hsa-miR-15b-5p hsa-miR-16-5p hsa-miR-17-5p hsa-miR-18a-5p hsa-miR-18b-5p hsa-miR-19b-3p hsa-miR-20a-5p hsa-miR-21-5p hsa-miR-23b-3p hsa-miR-24-3p hsa-miR-26b-5p hsa-miR-30a-5p hsa-miR-320a-3p hsa-miR-331-3p hsa-miR-335-5p hsa-miR-33a-5p
hsa-miR-484 hsa-miR-615-3p hsa-miR-760 hsa-miR-877-3p hsa-miR-93-5p

microRNA set: GO0000993 rna polymerase ii core binding
